NEO1 (Homo sapiens): relations recorded in MSigDB transcription factor motif sets

NEO1 has its expression controlled by AR; ATP12A; CDX2; CEBPA; CEBPD; CRX; EBF2; EN1; FOXA1; FOXD3; FOXF2; FOXJ1; FOXJ2; FOXO4; FOXQ1; GATA1; GTF3A; HNF1A; HOXA4; HOXA5; LEF1; LHX3; MAZ; NKX2-1; OR5I1.
NEO1 has its expression controlled by PDX1; POU2F1; POU3F2; PRRX2; RORA; SOX9; SP3; STAT5A; STAT6; TEF; TFAP2C; VDR; VSX1.